ILF3-AS1
Homo sapiens, miEAA, NPInter mature

microRNAs (35):
- hsa-miR-106a-3p
- hsa-miR-106b-3p
- hsa-miR-1197
- hsa-miR-130a-3p
- hsa-miR-130b-3p
- hsa-miR-138-2-3p
- hsa-miR-192-3p
- hsa-miR-20b-3p
- hsa-miR-212-5p
- hsa-miR-215-5p
- hsa-miR-301a-3p
- hsa-miR-301b-3p
- hsa-miR-302a-3p
- hsa-miR-302b-3p
- hsa-miR-302d-3p
- hsa-miR-302e
- hsa-miR-3666
- hsa-miR-372-3p
- hsa-miR-373-3p
- hsa-miR-382-5p
- hsa-miR-384
- hsa-miR-4295
- hsa-miR-454-3p
- hsa-miR-4735-5p
- hsa-miR-495-3p
- hsa-miR-519d-3p
- hsa-miR-520a-5p
- hsa-miR-520b-3p
- hsa-miR-520c-3p
- hsa-miR-520d-5p
- hsa-miR-520e-3p
- hsa-miR-520f-3p
- hsa-miR-526b-3p
- hsa-miR-532-3p
- hsa-miR-93-3p
